TG(18:0/22:5(7Z,10Z,13Z,16Z,19Z)/20:5(5Z,8Z,11Z,14Z,17Z))
Homo sapiens, Harmonizome dataset HMDB Metabolites of Enzymes

Link: http://www.hmdb.ca/metabolites/HMDB45420
Set type: metabolite
Association: protein-metabolite associations by manual literature curation
Measurement: association by literature curation

Genes (34):
PNLIPRP1, P4HB, DGAT2, PNLIPRP2, SLC27A1, LIPC, LIPF, APOA1, DGAT1, CEL, CPT1B, CETP, PNPLA4, PNPLA3, MOGAT2, MGLL, APOA5, MTTP, APOC3, LIPG, LIPA, CES1, LIPE, LPL, PNLIP,
APOE, MOGAT1, CD36, APOA4, MOGAT3, CPT2, PLB1, APOB, CPT1A
